SDS (Homo sapiens): relations recorded in curated interaction databases

SDS interacts with DDI1 (IntAct/BioGRID) [PMID 32296183]; FADD (BioGRID) [PMID 33961781]; HGS (IntAct/BioGRID) [PMID 32296183]; TGM7 (IntAct/BioGRID) [PMID 32296183].